PMC8550965-41375 2021 1235 MOESM2 ESM.xlsx-MOLM-1 RUNX1-Gene Names RUNX1
Homo sapiens, Enrichr library Rummagene transcription factors

Study: PMC8550965
Set type: gene sets mined from supplementary tables of open-access papers
Resource: https://rummagene.com/

Genes (73):
AHCY, APEX1, ARID1A, CALM2, CBFB, CBX3, CDCA2, DDX17, DDX21, DEK, DHX38, DKC1, DPF2, EIF4A3, EIF4B, EP300, EPS15L1, ERG, EWSR1, FLI1, FUBP1, GMFG, GRB2, H2AJ, H3-3A,
H3-5, HDGFL3, HMGB1, HMGB2, HMGN5, HNRNPA3, HNRNPD, HNRNPL, IKZF1, KHDRBS1, KHSRP, LUC7L, MBNL1, MNDA, NUMA1, PABPN1, PARP1, PDS5A, PGD, PGK1, PTBP3, PYHIN1, RBBP4, RCC2, RCOR3,
RGS10, RUNX1, SAP18, SMARCC1, SMARCD2, SMARCE1, SMC3, SNRPD3, SRSF1, SUMO1, SUMO2, TAF15, TAL1, TCEA1, TLE3, TMPO, TRIM24, TRIM28, TRPS1, U2AF2, UHRF1, USP31, XRCC5
